Disease: Neonatal hemochromatosis
Species: Homo sapiens
Database: DisGeNET, all sources
UMLS: C0268059
Class: Disease or Syndrome

Score below 0.1, mostly text-mined (13):
HFE, ACLS, AFP, EDN1, SP110, PTH, CXCL5, CDKL5, TFR2, TP53, HMGN4, HJV, LINC01672
